# ARNT (aryl hydrocarbon receptor nuclear translocator)

Organism: Homo sapiens
Source: ChEA3, ARCHS4 co-expression library
Content: the 300 genes whose expression follows the factor's most closely across public RNA-seq samples

Co-expressed genes (300):
PCMTD1, COXFA4, TIMM13, NDUFS5, MBNL1, SP1, UBL5, COX4I1, ELOB, H6PD, ROMO1, TIMM8B, RPS15, PDCD5, NDUFAB1, SNRPF, COX5B, NHP2, POLR2F, TXNDC17, ANAPC11, COX6A1, UQCR10, TOMM5, HSPE1,
HINT1, ATP5ME, AFF1, POLR2L, PEBP1, ING5, TLN1, IQGAP1, ELK4, FAU, SNRPG, PSMA7, CHCHD2, ANO6, GCSH, LSM4, SLIRP, SNRPB, UQCRQ, KDM7A, DYNLL1, SNRPD2, MRPL51, RAN, MSN,
MED13L, COX7A2, TMA7, STAT3, ATP5PO, SNRPD1, POLR2I, SYNE3, SETD7, RPL36, TMEM258, COPS9, KMT2C, GADD45GIP1, ZC3H11A, COX6B1, NDUFA11, MINDY1, COX8A, IL4, AURKAIP1, ACOT7, WDR26, RREB1, LNPEP,
SNU13, PICALM, MRPL27, CD46, DOCK8, NDUFB6, ATP5MF, MRPS26, NME1, GPBP1L1, ATP11B, TGOLN2, NDUFB11, NOTCH2, NDUFB4, EFCAB14, CERS2, DPYD, EHBP1L1, TNS1, DDI2, NCOA4, SIN3A, PSMA4, H2AZ1,
NDUFA2, PSMB7, COX5A, ADAMTSL4, UBR3, CUTA, MRPL20, NCOA3, TBC1D2B, RPS19, STIM1, HIPK1, PRDX1, VPS13D, ADCY7, HELZ, CYBRD1, MRPL11, EMC6, IL5, MARCKSL1, DTYMK, SSBP1, POP7, R3HDM2,
IGF2R, PAK2, TRMT112, TXNIP, DENND4C, ERN1, LSM3, RPL26L1, KIF13A, C1S, FKBP3, ERAP1, PDCD4, TIMM10, RBL2, RPS10, CENPW, UQCR11, MON2, IL3, RPS14, JPT1, NDUFC2, NDUFA13, MAN1A1,
PTMA, NDUFA6, STAT2, AKAP13, MCL1, KANK2, MRPL21, USF3, SMARCA2, UQCC2, NDUFB8, MRPS24, HSPBP1, MALSU1, FLI1, SNRPC, ABCA6, TRPM7, ATP8B2, GATAD2B, NUDC, MAPK8IP1, STOML2, ATP5MK, GNG5,
EEF1E1, PRDX4, STAT5B, PRKAA1, STOM, WIPF1, CFH, MRPL41, POMP, PAFAH1B3, PHPT1, YPEL2, PHB1, USP32, ATP5IF1, ATP5MG, UCHL1, COX7C, RPL35A, STMN3, POGZ, FOXJ2, NDUFB10, BRSK2, PIP5K1A,
RANBP1, RNF169, WNK1, MARF1, LIMD1, SEM1, DOCK2, CACNG7, DNAJC13, PRELID1, CALCOCO1, CPQ, EEF2K, NME2, SRP14, CSDE1, HCLS1, SSH2, UBR4, NDUFC2-KCTD14, HIPK3, PIK3CG, KMT2D, SOS2, FNIP1,
MRPS34, CREB3L2, STAT6, RCSD1, LEPR, PLXDC2, NCOA2, SNRPE, BEX3, NDUFA12, NDUFAF2, UTRN, DCAF6, C1QBP, FKBP5, CAT, FAM131B, MRPL52, DCAF8, LRBA, PFKFB1, COPZ2, PARVB, ADAR, SEZ6L2,
AHNAK, NDUFB2, GMNN, XRN1, PCNX1, MRPL12, IL1R1, OGT, DOCK11, RPL18, PPIA, LSM7, ARL3, INTS3, EIF4B, NCS1, LSM5, MAPK14, CYCS, SEC22B, RPS13, BMP2K, INPP5D, PSMB5, TRAPPC2L,
TMEM256, USP24, CADM4, SF3B6, KCTD12, TRBV24-1, ARHGAP1, CTXN1, MAP3K2, NOL7, BTK, ESYT2, RPLP1, KDM2A, APOL6, PTPRJ, MIF, MEA1, EBNA1BP2, MRPS21, RNF181, CENPV, SMG1, CPT1A, SETDB1
